Organism: Danio rerio
Source: Gene Ontology annotations
Aspect: cellular component
Evidence codes: IEA electronic annotation

Genes annotated directly (2):
- rock1 (Rho-associated, coiled-coil containing protein kinase 1): located in, IEA
- anln (anillin, actin binding protein): located in, IEA

GO term: bleb
A cell extension caused by localized decoupling of the cytoskeleton from the plasma membrane and characterized by rapid formation, rounded shape, and scarcity of organelles within the protrusion. Blebs are formed during apoptosis and other cellular processes, including cell locomotion, cell division, and as a result of physical or chemical stresses.
Identifier: GO:0032059
Synonyms: plasma membrane bleb
Parent terms: is a plasma membrane bounded cell projection
